Gene set: GDI2
Species: Homo sapiens
Database: Harmonizome dataset Pathway Commons Protein-Protein Interactions
Description: GDP dissociation inhibitor 2. GDP dissociation inhibitors are proteins that regulate the GDP-GTP exchange reaction of members of the rab family, small GTP-binding proteins of the ras superfamily, that are involved in vesicular trafficking of molecules between cellular organelles. GDIs slow the rate of dissociation of GDP from rab proteins and release GDP from membrane-bound rabs. GDI2 is ubiquitously expressed. The GDI2 gene contains many repetitive elements indicating that it may be prone to inversion/deletion rearrangements. Alternative splicing results in multiple transcript variants encoding distinct isoforms. [provided by RefSeq, Jul 2008] (NCBI Entrez Gene Database, 2665)
Link: http://www.ncbi.nlm.nih.gov/gene/2665
Set type: interacting protein
Association: protein-protein associations from low-throughput or high-throughput protein-protein interaction data
Measurement: association by data aggregation

Genes (1320):
AAR2 AARS1 ABCF1 ABI1 ABR ACACA ACAP2 ACLY ACOT11 ACOT13 ACSF2 ACTA2 ACTB ACTBL2 ACTG2 ACTN4 ACTR3 ACTR6 ADAM10 ADRM1 AFDN AGK AHCY AHNAK AIDA
AIMP2 AIP AKR1C1 AKT1S1 ALB ALDH1B1 ALDOA ALYREF ANAPC1 ANAPC2 ANAPC4 ANAPC7 ANGPT2 ANKAR ANKFY1 ANKRD11 ANP32B ANXA1 ANXA11 ANXA2 ANXA3 ANXA4 ANXA5 ANXA6 ANXA7
ANXA8 ANXA8L1 ANXA9 AP1G1 AP1M2 AP1S1 AP2A1 AP2A2 AP2B1 AP2M1 AP3B1 AP3D1 AP3M1 AP3S1 APOBEC3C APPL2 ARAF ARAP1 ARAP3 ARCN1 ARF1 ARF3 ARF4 ARF6 ARFGEF1
ARFGEF2 ARFRP1 ARHGAP1 ARHGAP17 ARHGAP18 ARHGAP21 ARHGAP35 ARHGAP8 ARHGEF1 ARHGEF10L ARHGEF2 ARHGEF26 ARL1 ARL15 ARL2 ARL5A ARL6IP1 ARL8A ARL8B ARPC3 ARPC4 ASAH1 ASPH ASPSCR1 ATAD3A
ATG3 ATG5 ATG7 ATM ATP1A1 ATP5F1A ATP5F1B ATP5F1C ATP6V0C ATP6V0D1 ATP6V1A ATP6V1B2 ATP6V1C1 ATP6V1C2 ATP6V1D ATP6V1E1 ATP6V1G1 ATP6V1G2 ATP6V1H ATR AZGP1 BAG2 BAG3 BAG6 BAIAP2
BAZ1A BAZ1B BCAP29 BCAP31 BCCIP BET1 BIN1 BLOC1S1 BLOC1S2 BLOC1S4 BLOC1S5 BLOC1S6 BMP2K BNIP1 BOLA2 BPNT1 BROX BSG BZW2 C1orf35 C1QBP CA2 CAB39 CACYBP CADPS2
CALB1 CALCOCO2 CALM1 CALR CALU CAND1 CANX CAP1 CAPZA1 CAPZA2 CAPZB CASK CASP8 CBR1 CBX3 CCDC50 CCDC85C CCNA2 CCNB1 CCNB2 CCND1 CCNO CCT2 CCT3 CCT4
CCT5 CCT6A CCT8 CDC23 CDC25C CDC27 CDC42 CDC42BPB CDC42BPG CDC42SE2 CDC5L CDIPT CDK1 CDK11A CDK17 CDK4 CDK5 CDKN1B CDKN1C CELF2 CENPV CEP290 CFL1 CHD3 CHD4
CHEK1 CHMP1A CHMP1B CHMP2A CHMP5 CHMP6 CHP1 CIB1 CISD2 CKAP5 CKB CKM CKMT1A CKS1B CKS2 CLASP2 CLCN7 CLIC2 CLIC5 CLN5 CLNS1A CLPB CLTA CLTB CLTC
CNN2 CNOT1 CNPY3 CNTNAP2 COG3 COG4 COG5 COMMD3 COMT COPB1 COPB2 COPE COPG1 COPZ1 CORO1B CORO1C CPLX1 CPNE1 CPNE3 CPS1 CPSF6 CPSF7 CPVL CRISPLD2 CSNK1A1
CSNK1D CSNK1E CSNK2A1 CSNK2A2 CSNK2B CSTA CTNNB1 CTNND1 CTSA CTSD CTTN CUX1 DAB2 DCD DCTN2 DCTN3 DDAH1 DDB1 DDX1 DDX18 DDX28 DDX3X DDX47 DDX5 DDX6
DGKK DGKQ DHX15 DHX30 DHX9 DIAPH1 DIDO1 DIMT1 DLD DNAJA1 DNAJB1 DNM1 DNM1L DNM2 DNMBP DOCK1 DOCK5 DOCK6 DOCK7 DOP1B DPYSL2 DRC4 DSG1 DSP DST
DTD1 DTNBP1 DUSP3 DUT DVL1 DVL2 DVL3 DYNC1H1 DYNC1I2 DYNC1LI1 DYNC1LI2 DYNLL1 DYNLRB1 ECH1 ECPAS ECSIT EEF1A1 EEF1B2 EEF1D EEF2 EFTUD2 EGFR EHD1 EHD4 EIF1B
EIF2B1 EIF2B2 EIF2B3 EIF2B4 EIF2B5 EIF2D EIF2S3 EIF3B EIF3E EIF3F EIF3K EIF4A1 EIF4H EIF5 EIF5A EIF5B EIF6 ELAVL1 ELMO3 EMD EMG1 ENO1 ENO3 EPB41 EPB41L2
EPB41L5 EPHA2 EPHB2 EPN1 EPRS1 EPS15 EPS8 EPS8L2 EPS8L3 ERBB3 ERBIN ERC2 ERGIC1 ERGIC2 ERGIC3 ERLIN1 ERLIN2 ESPL1 ESYT1 ESYT2 EXOC1 EXOC2 EXOC3 EXOC4 EXOC5
EXOC6 EXOC7 EXOC8 EXPH5 EZR FAR1 FARSB FASN FAU FBXO2 FDFT1 FEN1 FERMT1 FERMT3 FGD3 FGD4 FH FIG4 FLG2 FLII FLNA FLNB FLNC FLOT1 FLOT2
FN1 FNBP1L FOLR1 FRMPD3 FSCN1 FUS FYCO1 G3BP1 G6PD GAA GADD45GIP1 GALC GALE GANAB GAPDH GAPVD1 GAR1 GART GBA1 GBF1 GDI1 GEMIN2 GEMIN4 GFM1 GGCT
GH1 GIGYF2 GLRA2 GLRX3 GLUD1 GLYR1 GM2A GMPS GNA11 GNAI1 GNAI2 GNAI3 GNAQ GNAS GNB1 GNB2 GNB4 GOLGA7 GOLIM4 GOLPH3 GOLPH3L GOLT1B GOPC GOSR1 GOSR2
GPC4 GPRC5A GRB10 GRB2 GRIPAP1 GRTP1 GSK3B GSTK1 GSTM1 GSTO1 GTPBP1 GTPBP4 GUK1 H1-2 H1-4 H1-5 H2AC1 H2AZ2 H2BC11 H2BC12L HADHA HADHB HAUS1 HAUS3 HAX1
HBA2 HCFC1 HDAC1 HGS HIP1 HIP1R HIRIP3 HLA-B HLA-C HMGA1 HMGB1 HMGB2 HNF1A HNRNPA1 HNRNPA1L2 HNRNPA2B1 HNRNPDL HNRNPF HNRNPH2 HNRNPK HNRNPU HOOK1 HOOK2 HRNR HSP90AA1
HSP90B1 HSPA1B HSPA5 HSPA6 HSPA8 HSPA9 HSPB1 HSPG2 HTT IDE IDI1 IGF2BP2 IGF2BP3 IGF2R IGHG1 ILF2 ILF3 ILK ILKAP IMPDH2 IPCEF1 IPO4 IPO5 IQCB1 IQGAP1
IQGAP2 IQGAP3 IRAK1 IRF9 IRS4 ISG15 IST1 ITGA11 ITGA4 ITGA5 ITGAV ITGB1 ITPK1 JAK1 KANK2 KARS1 KCMF1 KHDRBS1 KIDINS220 KIF11 KIF1A KIF20B KIF24 KIF2A KIF4A
KIF5B KIFC1 KLC1 KLC2 KLC4 KNTC1 KPNA2 KPNB1 KRT1 KRT10 KRT18 KRT2 KRT27 KRT31 KRT33B KRT35 KRT36 KRT5 KRT82 KRT85 LAMP1 LAMP2 LAMTOR3 LANCL1 LASP1
LCP1 LDHA LDHAL6A LDHB LEMD3 LGALS1 LGMN LGR5 LIMD1 LIN7C LMO7 LOX LPCAT2 LRBA LRCH2 LRCH4 LRP10 LRRC59 LSG1 LSM12 LTN1 LYN MACF1 MAD1L1 MAD2L1
MAG MAP1B MAP1S MAP2K2 MAP2K3 MAP2K4 MAP4 MAPK1 MAPK13 MAPK14 MAPK3 MAPK7 MAPK8 MAPK8IP3 MAPKAPK2 MAPKAPK3 MAPRE1 MARCKS MARK2 MCM2 MCM3 MCM6 MCM7 MDH1 MDH2
MDN1 MISP MOB1B MON2 MOSPD2 MPP1 MRPL13 MRPL16 MRPS23 MRPS28 MRPS34 MRPS6 MRTO4 MSN MSR1 MTOR MVB12A MVP MYH10 MYH9 MYL12B MYL4 MYL6 MYO1C MYO6
MYO7B MYO9A MYOF NAA15 NAAA NACA NAGLU NAP1L1 NAP1L4 NAPA NAPG NARS1 NASP NAT10 NCAPG NCBP1 NCKAP1 NCSTN NDUFA2 NDUFA5 NDUFA9 NDUFS3 NDUFV2 NECAP2 NEDD1
NEFH NEFM NEK6 NEK9 NEU1 NEXN NF1 NF2 NHP2 NIBAN2 NKIRAS2 NONO NOP58 NPM1 NRAS NRBP1 NSF NSMCE3 NSUN2 NUCLEOLIN NUDC NUDT3 NUP155 NUP188 NUP205
NUP210 NUP50 OLA1 OSBP OSBPL10 OSBPL11 OSBPL3 OSBPL8 OXCT1 OXSR1 PA2G4 PABPC1 PACSIN2 PAFAH1B1 PAFAH1B2 PAICS PAK2 PALM2AKAP2 PARD3 PARP1 PCBP1 PCNA PCP4 PCP4L1 PCTP
PCYOX1 PDAP1 PDCD10 PDCD4 PDCD5 PDCD6 PDCD6IP PDHB PDIA3 PDIA6 PDLIM5 PDLIM7 PDS5A PDS5B PDZD8 PEA15 PEBP1 PELP1 PFDN2 PFKL PFKP PFN1 PGAM1 PGAM5 PGD
PGK1 PHB1 PHB2 PHGDH PHLDA2 PHLDA3 PI4KA PICALM PICK1 PIK3C2B PIK3R1 PIK3R4 PIN1 PIP PITPNA PITPNB PITPNM1 PKM PKMYT1 PKN2 PLA2G4A PLA2G4B PLEC PLEK2 PLEKHA1
PLEKHA2 PLEKHA5 PLEKHA7 PLEKHF2 PLEKHG3 PLEKHH1 PLIN3 PLS1 PLS3 PMF1 POLR1C POLR2C PPA1 PPIA PPID PPL PPM1A PPM1B PPP1CA PPP1CB PPP1R12A PPP1R13B PPP1R7 PPP1R9B PPP2CA
PPP2R1A PPP2R1B PPP2R2A PPP3R1 PPP4R3A PPP5C PPT1 PRAF2 PRDX1 PRDX3 PRDX6 PRICKLE1 PRICKLE3 PRKAA1 PRKAB1 PRKAG1 PRKAR1A PRKAR2A PRKCB PRKCD PRKCI PRKD1 PRKDC PRMT1 PRMT5
PRPF19 PRPF4 PRPF8 PRPS2 PSAP PSEN1 PSMA1 PSMA2 PSMA3 PSMA4 PSMA5 PSMA6 PSMA7 PSMB1 PSMB2 PSMB3 PSMB5 PSMB6 PSMB7 PSMC6 PSMD11 PSMD13 PSMG1 PSMG2 PTGES3
PTK2 PTK2B PTP4A1 PTPN1 PTPN11 PTPN13 PTPN6 PTPN9 PUF60 QARS QDPR QKI RAB10 RAB11A RAB11B RAB13 RAB14 RAB17 RAB18 RAB19 RAB1A RAB1B RAB20 RAB21 RAB23
RAB24 RAB25 RAB2A RAB33B RAB35 RAB3C RAB3GAP1 RAB3GAP2 RAB43 RAB4A RAB5A RAB5B RAB5C RAB6A RAB7A RAB8A RAB9A RABAC1 RABEP1 RABL2A RABL3 RABL6 RAC1 RACGAP1 RACK1
RAE1 RALA RALB RALY RAN RANBP1 RANBP17 RANGAP1 RAP1A RAP1B RAP1GDS1 RAP2B RAPGEF4 RASL11A RASSF10 RASSF7 RB1 RBBP4 RBM12 RBX1 RCC1 RCC2 RCN2 REPS1 RHEB
RHOA RHOF RHOG RHOT1 RHOT2 RIC8A RIF1 RIMS1 RIN1 RINT1 RMND1 RNF20 RNF40 RNH1 ROCK1 RPA1 RPA2 RPL10A RPL12 RPL13A RPL14 RPL15 RPL21 RPL23A RPL24
RPL27A RPL28 RPL29 RPL31 RPL35 RPL36 RPL4 RPL5 RPL6 RPL7 RPL8 RPLP2 RPN1 RPS10 RPS14 RPS15 RPS16 RPS23 RPS24 RPS25 RPS26 RPS27 RPS27L RPS3 RPS6KA1
RPS6KA3 RPS6KA4 RPS6KA5 RPS7 RRAS RRAS2 RRBP1 RSF1 RSU1 RTCB RTN3 RTRAF RUFY1 RUVBL2 S100A14 S100A7 SACM1L SAR1A SCAMP1 SCAMP2 SCAMP3 SCAMP4 SCARB2 SCFD1 SCFD2
SCP2 SCRIB SCYL1 SDF4 SEC16A SEC22B SEC23A SEC23B SEC24C SEC31A SEC61A1 SEC61B SEC61G SEL1L SELENBP1 SEPTIN10 SEPTIN11 SEPTIN14 SEPTIN2 SEPTIN7 SEPTIN8 SEPTIN9 SERBP1 SERPINB3 SERPINB5
SERPINH1 SET SF1 SF3A3 SF3B1 SFPQ SFT2D2 SFT2D3 SGK1 SGK3 SGPL1 SH2D3A SH3BGRL2 SH3BP1 SH3GL2 SH3GLB1 SH3GLB2 SHB SHD SIGMAR1 SIPA1 SIRT7 SKP1 SKP2 SLC25A1
SLC25A3 SLC25A33 SLC30A9 SLC3A2 SLC5A3 SMAD2 SMAD4 SMAP2 SMC1A SMC2 SMC3 SMC4 SMCHD1 SMN2 SMR3B SMURF1 SNAP23 SNAP29 SNAPIN SND1 SNF8 SNPH SNRNP200 SNRNP40 SNRNP70
SNRPA SNRPB SNRPD3 SNRPE SNTB2 SNU13 SNX1 SNX12 SNX13 SNX14 SNX15 SNX17 SNX2 SNX27 SNX3 SNX4 SNX5 SNX6 SNX7 SNX8 SNX9 SPATA24 SPC25 SPECC1 SPECC1L
SPRR1B SPRR2A SPRR2B SPRR2E SPTBN1 SPTBN2 SQOR SRI SRP14 SRRM2 SRSF1 SRSF3 SRSF9 SSB SSBP1 ST13 STAG1 STAM STAMBPL1 STARD10 STARD5 STARD7 STAT1 STAT3 STAT5A
STAT5B STAT6 STEAP3 STIP1 STK38 STK39 STOM STOML2 STON2 STX12 STX16 STX17 STX18 STX3 STX4 STX5 STX7 STXBP1 STXBP2 STXBP3 SUB1 SUMO2 SUPT5H SVIL SVOPL
SWAP70 SYK SYN2 SYNCRIP SYNE2 SYNJ2BP TAF15 TAGLN2 TAOK1 TAOK3 TAP1 TAP2 TARS1 TBC1D1 TBC1D10B TBC1D15 TBC1D17 TBC1D4 TBC1D9B TEC TELO2 TFAM TFG TFRC TGFBRAP1
TGM2 THBS1 TJP1 TJP2 TK1 TKT TLN1 TLN2 TM9SF1 TMED1 TMED10 TMOD3 TMPO TNFAIP8 TNFRSF14 TNK1 TOM1 TP53BP2 TPI1 TPM3 TPR TPX2 TRAF6 TRAP1 TRAPPC3
TRAPPC4 TRAPPC5 TRIM21 TRIM24 TRIM28 TRIM29 TRRAP TSC1 TSG101 TTC19 TTC9C TTI1 TTLL12 TUBA1A TUBA1B TUBA1C TUBA4A TUBA4B TUBB TUBB2A TUBB3 TUBB4B TUBB6 TUBB8 TUBGCP2
TWF2 TXLNA TXLNG TYMP U2AF1 UBA1 UBC UBE2K UBE2L3 UBE2M UBE2N UBE2V1 UBE3B UBR5 UCHL1 UCHL3 UHRF1 ULK3 UNC93B1 URGCP USE1 USH1C USO1 USP15 USP39
USP54 USP8 USP9X VAC14 VAMP2 VAMP3 VAMP7 VAMP8 VANGL1 VAPA VAPB VASP VAV2 VCL VHL VIPAS39 VPS11 VPS16 VPS18 VPS25 VPS26A VPS28 VPS29 VPS33A VPS33B
VPS35 VPS36 VPS37B VPS39 VPS45 VPS4A VPS4B VPS51 VPS52 VRK1 VTA1 VTI1A WASF2 WASH2P WASHC2A WASHC4 WASHC5 WASL WDFY1 WDFY3 WEE1 WLS XPO1 XPO4 XPO7
XPOT XRCC5 XRCC6 YBX1 YES1 YIF1A YKT6 YTHDF2 YWHAB YWHAE YWHAG YWHAH YWHAQ YWHAZ ZFPL1 ZFYVE1 ZW10 ZWILCH ZWINT ZYX
